# abortion, spontaneous

Organism: Homo sapiens
Source: Harmonizome dataset GAD Gene-Disease Associations
Set type: disease
Association: gene-disease associations curated from genetic association studies
Measurement: genetic association by data aggregation from genome-wide association and other genetic association studies

Genes (110):
HLA-DPB2, HLA-DQA1, KLRK1, LCT, LTA, TFR2, H4C3, LY6G6F, BTNL2, H1-6, POU5F1, HLA-G, XK, EGF, SLC39A4, TYMS, H3C2, RRM1, BMP2, STEAP3, TNF, CLIC1, EIF2AK2, ESR1, POLR1H,
BAG6, SLC17A3, SLC11A2, BMP6, TP53, LIF, VEGFA, EGFL8, F2, BRCA2, ACP1, LCN2, SLC39A14, IL10, SKIC2, TNXB, H1-2, HSD17B8, UBD, NFKBIL1, HLA-DQB2, TF, NCR3, HAMP, MSH5,
BRD2, IGFBP3, IL6, TGFB1, TAP2, MDC1, F5, PRL, NOTCH4, MDM2, IREB2, HP, IGF1R, PIM1, TMPRSS6, KLRC1, NFKB1, RRM2, LTF, MTHFR, IL1B, HJV, CP, CFB, H19,
HLA-DQA2, HSPA1L, SLC40A1, HFE, MICA, CTLA4, AIF1, CYBRD1, TCF19, HLA-DQB1, TFRC, TSBP1, HSPA1A, PBX2, RXRB, HLA-C, CYP21A2, HLA-DRA, BRIP1, IFNG, HSPA1B, KLRC4, GTF2H4, IGF1, SLC39A7,
IER3, DDR1, HMOX1, PRRC2A, IRF4, CDKAL1, EDN1, HLA-E, HEPH, SLC11A1
